Organism: Homo sapiens
Source: Alliance of Genome Resources disease annotations
Evidence codes: IAGP association of genotype and phenotype; IDA direct assay; IEA electronic annotation; IEP expression pattern

Associated genes (6):
- ITM2B (integral membrane protein 2B): implicated via orthology, IEA based on Itm2b (Mmu)
- OLR1 (oxidized low density lipoprotein receptor 1): implicated, IAGP PMID:16328515
- CCR1 (C-C motif chemokine receptor 1): marker, IEP PMID:14595653
- AQP4 (aquaporin 4): marker, IEP PMID:21107133
- AOC3 (amine oxidase copper containing 3): marker, IEP PMID:17393059
- MME (membrane metalloendopeptidase): implicated, IDA PMID:21382117 | marker, IEP PMID:17021406

Further genes annotated to more specific terms (2):
- APP (amyloid beta precursor protein)
- CST3 (cystatin C)

Disease: cerebral amyloid angiopathy
An amyloidosis where amyloid protein progressively deposits in cerebral blood vessel walls with subsequent degenerative vascular changes that usually result in spontaneous cerebral hemorrhage, ischemic lesions and progressive dementia.
Identifier: DOID:9246
Synonyms: amyloid angiopathy; Amyloidosis - cerebral; cerebral amyloid angiopathies; congophilic angiopathies; Congophilic Angiopathy; Dutch hereditary cerebral amyloid angiopathy
Parent terms: is a cerebral arterial disease; is a inherited metabolic disorder; is a amyloidosis
Child terms with annotated genes: CST3-related cerebral amyloid angiopathy (2); APP-related cerebral amyloid angiopathy (1); ITM2B-related cerebral amyloid angiopathy 1 (1); ITM2B-related cerebral amyloid angiopathy 2 (1)
